Organism: Danio rerio
Source: ZFIN single-gene phenotypes, by affected structure or process
Aspect: biological process

Genes whose perturbation gives this phenotype (1):
- tfa (transferrin-a): (disrupted) WT + MO1-tfa ZDB-PUB-081203-35

Phenotype: iron ion transport
The directed movement of iron (Fe) ions into, out of or within a cell, or between cells, by means of some agent such as a transporter or pore.
Identifier: GO:0006826
Synonyms: iron transport
Parent terms: is a transition metal ion transport
